# GOBP_REGULATION_OF_DENDRITE_MORPHOGENESIS

Organism: Homo sapiens
Source: MSigDB 2026.2.Hs, GO biological process

regulation of dendrite morphogenesis

Members (57):
ANAPC2, GSK3B, DPYSL5, CUL7, NSMF, FZD4, DHX36, EFHC2, NEDD4, STAU2, CAPRIN2, PTPRD, SLC30A1, SS18L1, SDC2, ADGRB3, HECW2, GPRASP3, FBXW8, PAFAH1B1, RAP2A, KCTD12, NEDD4L, KNDC1, RELN,
CDKL5, CHRNA3, CHRNB2, EPHA4, HECW1, BAIAP2, CAMK2B, CUX1, LRP8, NUMBL, TBC1D24, TNIK, CUX2, OBSL1, RAPGEF2, SARM1, EPHB2, EEF2K, PARP6, TRPC5, MAPRE3, YWHAH, LZTS1, CAPRIN1, CDKL3,
GORASP1, IL1RAPL1, ARMCX5-GPRASP2, DBN1, SEMA4D, RAB21, ANKRD27

Exact source: GO:0048814
